MOB3B (Homo sapiens): relations recorded in curated interaction databases

MOB3B interacts with ATP2B1 (BioGRID) [PMID 37536630]; CNKSR2 (IntAct/BioGRID) [PMID 17353931]; DDX39A (BioGRID) [PMID 32393512]; DHX37 (BioGRID) [PMID 37536630]; DOCK11 (BioGRID) [PMID 37536630]; DOCK7 (BioGRID) [PMID 37536630]; DOCK9 (BioGRID) [PMID 37536630]; ELAVL1 (BioGRID) [PMID 19322201]; FAF2 (BioGRID) [PMID 37536630]; HAX1 (BioGRID) [PMID 37536630]; HSPB1 (BioGRID) [PMID 37536630]; HYOU1 (BioGRID) [PMID 37536630]; IMMT (BioGRID) [PMID 37536630]; KRI1 (BioGRID) [PMID 37536630]; LATS1 (BioGRID) [PMID 19739119]; LATS2 (BioGRID) [PMID 19739119]; MAIP1 (BioGRID) [PMID 37536630]; MAP2K1 (BioGRID) [PMID 37536630]; MAP4K4 (BioGRID) [PMID 37536630]; MAPK14 (IntAct/BioGRID) [PMID 20936779]; MINK1 (BioGRID) [PMID 37536630]; NDUFA13 (BioGRID) [PMID 37536630]; NT5C2 (IntAct/BioGRID/HPRD) [PMID 16189514, 19060904]; PPBP (IntAct/BioGRID) [PMID 21900206]; PRPS1 (BioGRID) [PMID 37536630].
MOB3B interacts with PTPN14 (BioGRID) [PMID 37536630]; RAB13 (BioGRID) [PMID 37536630]; RPP14 (BioGRID) [PMID 37536630]; SFXN4 (BioGRID) [PMID 37536630]; STK3 (IntAct/BioGRID) [PMID 32296183]; STOML2 (BioGRID) [PMID 37536630].